TFEB (transcription factor EB)
Homo sapiens, ChEA3 tissue library, urinary

Content: genes co-expressed with the factor in samples of this tissue

Co-expressed genes (300):
TBC1D10A, ESRRA, HDAC11, ACBD4, WNK4, OGDH, INSRR, MCRIP2, ACADS, BAIAP2L2, ROGDI, STARD10, TRIM8, ACO2, LRPAP1, PLIN5, TOM1, SNTA1, CLCNKB, BCKDHA, NDUFV1, CBX7, EXOC3L2, MIR1199, PMM1,
SLC43A2, VDR, ASL, ZDHHC1, TRPV4, TNFSF12, EXOC3L4, ELMO3, NR1H2, PDK2, KLC4, HSD17B8, EMX1, TRIM50, GLOD5, ZNF513, GLIS2, TEX264, ACSS1, PRDX5, LLGL2, DMTN, PCYT2, LDHD, RAB3IL1,
KANK3, PROC, ALDH1L1, HMGCL, IQSEC2, ADAMTSL2, PC, MLXIPL, FAAH, PRR5, RAB17, USH1C, GSTK1, FXYD2, UBXN6, LHPP, C11orf52, RAMP3, ATP6V1B1, TMEM176B, RENBP, RAB11FIP3, HNF1A, HPN, HAGH,
FCSK, SLC25A42, NLRP6, HSD11B2, FN3K, ADGRG1, SMIM5, BAIAP2, MACROD1, PTH1R, VEGFB, IDH2, NUCB1, KCNQ1, SLC4A9, FAH, ASB9, ASS1, AIFM1, IL17RC, PARP10, DENND1A, SLC12A3, ABHD6, ALDH8A1,
GPRC5C, ASPDH, OCEL1, KHK, ATP6V0C, RILP, GPT, SOD3, SLC34A3, TKFC, OGDHL, RP5-1187M17.10, GCGR, ECH1, VPS37D, PPP1R16A, CLYBL, SMPD1, PNPLA7, CASKIN2, HACL2, ADAP1, MAPKAPK2, PNPLA4, HAAO,
AMN, TOLLIP, NHERF1, GLIS1, TMEM176A, C16orf89, CARD10, SLC2A4RG, CASTOR1, IMPA2, HYAL1, MT1G, GALNT18, FIS1, RORC, NAGLU, TLE5, ADSS1, GHDC, TMEM150A, STPG3, CTSF, DRC4, PDZK1IP1, DUSP15,
GGT6, DECR2, MSRA, SLC67A1, TCEA3, MIOX, CYS1, NAPRT, CDHR5, QDPR, DHRS12, A4GALT, COX7A1, ZFYVE28, RNPEPL1, APOE, CLEC3B, BSND, AQP7, ACAA1, SEPTIN4, RHBG, PEX11G, ESPN, PCCA,
CCDC159, D2HGDH, FBXL9P, ARHGEF10L, THRA, NHERF4, CABP1, CSDC2, SPMIP6, TSPAN33, MAP1LC3A, HNF4A, ALDH2, ADHFE1, CTF1, TRADD, AC009014.3, PRODH2, HOGA1, ALDOB, PRR35, CACFD1, RAB11FIP5, COLEC11, EFHD1,
TBC1D22A, WBP2, MPND, CISD3, DUSP9, PTGDS, ARHGEF16, PITPNM2, PRRG2, USP2, PTGER1, SPEF1, ACY1, TMEM82, PRAP1, SARDH, SPRYD3, DNAJC4, ACAD10, DNAJB2, GNPTG, ACP5, ECHDC3, CCDC24, SCRN2,
GSDMD, RBP5, NHERF2, EVI5L, ANKRD9, SDSL, PGPEP1, UPB1, TST, C8orf82, ACY3, SLC34A1, ALDH4A1, ADM2, FOLR1, ILDR1, TTC38, SELENBP1, EPHX2, HDHD3, CLTRN, PPP1R1A, HPD, SLC22A11, TMEM120A,
RAPGEF3, PLA2G12B, SLC39A5, MTFR1L, RARRES2, MMP24OS, SUSD3, FOLH1, SIGIRR, SLC5A2, ZMYND15, CRY2, BICDL1, CDH16, TXNRD2, MAPRE3, PCSK1N, SPHK2, LCN12, TSPAN1, CTDSP1, TREH, VAMP8, SLC39A4, LIMS2,
METTL27, REEP6, TMEM86A, RBKS, ETFDH, CRYL1, SLC47A2, SMIM24, CCL15-CCL14, SERPINF2, RASD1, BAIAP3, TMEM171, FBXO44, TMEM150B, FLYWCH1, RP11-736N17.9, GGT5, PRSS8, BAD, UQCRC1, RTKN, CES2, SERPINA5, SLC6A13
